Organism: Homo sapiens
Source: miEAA, GO Annotations indirect mature

microRNAs (1):
hsa-miR-331-3p

microRNA set: rRNA (adenine) methyltransferase activity (GO:0016433)
